Organism: Homo sapiens
Source: Harmonizome dataset GeneRIF Biological Term Annotations
Set type: biological term
Association: gene-biological term associations from literature-supported statements describing functions of genes
Measurement: association by literature curation

Genes (27):
F5, AGT, CGB3, SERPINC1, F8, CPB2, F2, SERPINE1, ANXA5, F11, F9, PROS1, PAPPA, CD46, HLA-DQA1, HLA-DRB4, GSTP1, MTHFR, PROC, FGG, ANXA2, HABP2, PROZ, NOS3, CD55,
JAK2, ACE

Gene set: thrombophilia
OMIM mapping confirmed by DO. [LS]. (Human Disease Ontology, DOID_2452)
